vesicle-mediated transport
Homo sapiens, Gene Ontology annotations

A cellular transport process in which transported substances are moved in membrane-bounded vesicles; transported substances are enclosed in the vesicle lumen or located in the vesicle membrane. The process begins with a step that directs a substance to the forming vesicle, and includes vesicle budding and coating. Vesicles are then targeted to, and fuse with, an acceptor membrane.

Identifier: GO:0016192
Synonyms: vesicle transport; vesicular transport
Parent terms: is a transport; is a cellular process
Child terms with annotated genes: exocytosis (197); receptor-mediated endocytosis (170); vesicle budding from membrane (87); vesicle fusion (103); endosome to lysosome transport (63); endosomal transport (294); vesicle cargo loading (36); SNARE complex disassembly (4); retrograde transport, plasma membrane to Golgi (2); transcytosis (20); late endosome to vacuole transport (34); Golgi vesicle transport (300); plasma membrane to endosome transport (11); multivesicular body sorting pathway (47); vesicle uncoating (9); caveolin-mediated endocytosis (5); vesicle-mediated cholesterol transport (9); lysosome to ER cholesterol transport (7); vesicle-mediated transport to the plasma membrane (156); neurotransmitter receptor transport postsynaptic membrane to endosome (2); vesicle-mediated transport in synapse (145); mitochondrion-derived vesicle mediated transport (3); vesicle-mediated intercellular transport (3)
Aspect: biological process
Further genes annotated only to more specific terms: 801
Evidence codes: IBA biological aspect of ancestor; IC inferred by curator; IDA direct assay; IEA electronic annotation; IMP mutant phenotype; ISS sequence or structural similarity; NAS non-traceable author statement; TAS traceable author statement

Genes annotated directly (63):
- ACTR1A (actin related protein 1A): involved in, TAS PMID:1528266
- AP1B1 (adaptor related protein complex 1 subunit beta 1): involved in, NAS PMID:23247405; NAS PMID:27057418; IEA
- AP1G1 (adaptor related protein complex 1 subunit gamma 1): involved in, NAS PMID:23247405; NAS PMID:27057418; IEA
- AP1G2 (adaptor related protein complex 1 subunit gamma 2): involved in, NAS PMID:9733768; IEA
- AP1M1 (adaptor related protein complex 1 subunit mu 1): involved in, NAS PMID:23247405; IEA
- AP1M2 (adaptor related protein complex 1 subunit mu 2): involved in, IC PMID:10338135; NAS PMID:27057418; IEA
- AP1S1 (adaptor related protein complex 1 subunit sigma 1): involved in, NAS PMID:23247405; NAS PMID:27057418; IEA; IBA
- AP1S2 (adaptor related protein complex 1 subunit sigma 2): involved in, NAS PMID:23247405; IEA; IBA
- AP1S3 (adaptor related protein complex 1 subunit sigma 3): involved in, NAS PMID:23247405; IEA; IBA
- AP2A1 (adaptor related protein complex 2 subunit alpha 1): involved in, NAS PMID:15941406; IEA
- AP2A2 (adaptor related protein complex 2 subunit alpha 2): involved in, NAS PMID:15941406; IEA
- AP2B1 (adaptor related protein complex 2 subunit beta 1): involved in, NAS PMID:15941406; IEA
- AP2M1 (adaptor related protein complex 2 subunit mu 1): involved in, NAS PMID:15941406; IEA
- AP2S1 (adaptor related protein complex 2 subunit sigma 1): involved in, NAS PMID:15941406; IEA; IBA
- AP3B1 (adaptor related protein complex 3 subunit beta 1): involved in, NAS PMID:23247405; IEA
- AP3D1 (adaptor related protein complex 3 subunit delta 1): involved in, NAS PMID:23247405; IEA
- AP3M1 (adaptor related protein complex 3 subunit mu 1): involved in, NAS PMID:23247405; IEA
- AP3S1 (adaptor related protein complex 3 subunit sigma 1): involved in, NAS PMID:23247405; IEA; IBA
- AP3S2 (adaptor related protein complex 3 subunit sigma 2): involved in, NAS PMID:23247405; IEA; IBA
- AP4B1 (adaptor related protein complex 4 subunit beta 1): involved in, NAS PMID:10436028; IEA
- AP4E1 (adaptor related protein complex 4 subunit epsilon 1): involved in, NAS PMID:10436028; IEA
- AP4M1 (adaptor related protein complex 4 subunit mu 1): involved in, NAS PMID:10436028; IEA
- AP4S1 (adaptor related protein complex 4 subunit sigma 1): involved in, NAS PMID:10436028; IBA
- AP5B1 (adaptor related protein complex 5 subunit beta 1): involved in, NAS PMID:22022230
- AP5M1 (adaptor related protein complex 5 subunit mu 1): involved in, NAS PMID:22022230
- AP5S1 (adaptor related protein complex 5 subunit sigma 1): involved in, NAS PMID:22022230
- AP5Z1 (adaptor related protein complex 5 subunit zeta 1): involved in, NAS PMID:22022230
- ARAP3 (ArfGAP with RhoGAP domain, ankyrin repeat and PH domain 3): involved in, TAS PMID:15569923
- ARF6 (ARF GTPase 6): involved in, TAS PMID:10913182; IBA
- ARFGAP3 (ARF GTPase activating protein 3): involved in, NAS PMID:11172815
- CECR2 (CECR2 histone acetyl-lysine reader): involved in, NAS PMID:11827465
- CHMP1A (charged multivesicular body protein 1A): involved in, IDA PMID:11559748
- CPNE1 (copine 1): involved in, TAS PMID:9430674
- CYTH1 (cytohesin 1): involved in, TAS PMID:1511013; IBA
- GOLGA4 (golgin A4): involved in, TAS PMID:8626529
- JAGN1 (jagunal vesicle mediated transporter 1): involved in, IMP PMID:25129144; IBA
- KALRN (kalirin RhoGEF kinase): involved in, TAS PMID:9285789
- MAPK8IP3 (mitogen-activated protein kinase 8 interacting protein 3): involved in, ISS; IBA
- MYO5B (myosin VB): involved in, IMP PMID:17462998
- NCALD (neurocalcin delta): involved in, NAS PMID:11964161
- OSBPL1A (oxysterol binding protein like 1A): involved in, NAS PMID:11279184
- PICALM (phosphatidylinositol binding clathrin assembly protein): involved in, TAS PMID:8643484; IEA
- PLIN3 (perilipin 3): involved in, TAS PMID:9590177
- PRKCI (protein kinase C iota): involved in, TAS PMID:11257119
- RAB11A (RAB11A, member RAS oncogene family): involved in, IDA PMID:17462998; IDA PMID:19542231; IMP PMID:20026645
- RAB11FIP3 (RAB11 family interacting protein 3): involved in, IMP PMID:15601896; TAS PMID:16148947; IMP (part of protein localization to cleavage furrow) PMID:17628206; IMP PMID:20026645
- RAB14 (RAB14, member RAS oncogene family): involved in, NAS PMID:15004230
- RAB1A (RAB1A, member RAS oncogene family): involved in, TAS PMID:2501306
- RAB39B (RAB39B, member RAS oncogene family): involved in, ISS; IBA; IEA
- RABEP1 (rabaptin, RAB GTPase binding effector protein 1): involved in, IMP PMID:22841712
- SPTBN2 (spectrin beta, non-erythrocytic 2): involved in, IDA PMID:9826670; IEA
- SPTBN4 (spectrin beta, non-erythrocytic 4): involved in, TAS PMID:11294830; IEA
- TBC1D4 (TBC1 domain family member 4): involved in, IMP PMID:22908308; IBA
- TBC1D8B (TBC1 domain family member 8B): involved in, IMP PMID:30661770
- TSC2 (TSC complex subunit 2): involved in, TAS PMID:9045618
- VAMP7 (vesicle associated membrane protein 7): involved in, IDA PMID:10888671; IEA
- VPS13B (vacuolar protein sorting 13 homolog B): involved in, IMP PMID:32375900
- VPS33A (VPS33A core subunit of CORVET and HOPS complexes): acts upstream of or within, IDA PMID:15790593 | involved in, IEA; IBA
- VPS33B (VPS33B late endosome and lysosome associated): acts upstream of or within, IDA PMID:15790593 | involved in, IEA; IBA
- VPS41 (VPS41 subunit of HOPS complex): involved in, IMP PMID:33851776; IEA
- VPS4A (vacuolar protein sorting 4 homolog A): involved in, IDA PMID:11563910
- YKT6 (YKT6 vesicular SNARE protein): involved in, IDA PMID:9211930
- ZFYVE27 (zinc finger FYVE-type containing 27): involved in, IDA PMID:21976701; IEA; IBA

Genes annotated directly: involved in, IBA (72):
ARF1, ARF3, ARF4, ARF5, ARFGEF1, ARFGEF3, ARL1, ARL11, ARL14, ARL17A, ARL4A, ARL4D, ARL5A, ARL5B, ARL5C, ARL6, BLOC1S5, CACFD1, CHM, CHML, CYTH2, CYTH3, CYTH4, FBXO8, GDI1,
IFT27, IQSEC1, IQSEC2, IQSEC3, KIF1A, KIF1B, KIF1C, LOC107984156, NECAP1, NECAP2, PLEKHA3, PLEKHJ1, PSD, PSD2, PSD3, PSD4, RAB2A, RAB2B, RAB30, RAB36, RAB39A, RAB4A, RAB4B, RASEF, SPAG9,
SYT10, SYT11, SYT12, SYT13, SYT15, SYT15B, SYT17, SYT2, SYT3, SYT4, SYT5, SYT6, SYT7, SYT8, SYT9, TMED8, TRIM23, TSG101, TVP23A, TVP23B, TVP23C, UEVLD

Genes annotated directly: involved in, IEA (128):
- STX7 (syntaxin 7)
- MEGF6 (multiple EGF like domains 6)
- ENPP1 (ectonucleotide pyrophosphatase/phosphodiesterase 1)
- CNIH3 (cornichon family AMPA receptor auxiliary protein 3)
- DNM2 (dynamin 2)
- CLTC (clathrin heavy chain)
- KIF3B (kinesin family member 3B)
- TGFBRAP1 (transforming growth factor beta receptor associated protein 1)
- TRAPPC4 (trafficking protein particle complex subunit 4)
- VAMP5 (vesicle associated membrane protein 5)
- SCFD1 (sec1 family domain containing 1)
- STX11 (syntaxin 11)
- RAB38 (RAB38, member RAS oncogene family)
- SPTBN1 (spectrin beta, non-erythrocytic 1)
- TSNARE1 (t-SNARE domain containing 1)
- YIPF2 (Yip1 domain family member 2)
- DMBT1 (deleted in malignant brain tumors 1)
- LRP12 (LDL receptor related protein 12)
- VPS53 (VPS53 subunit of GARP complex)
- AP3M2 (adaptor related protein complex 3 subunit mu 2)
- COPG1 (coat protein complex I subunit gamma 1)
- CNIH4 (cornichon family member 4)
- CNIH2 (cornichon family AMPA receptor auxiliary protein 2)
- VTN (vitronectin)
- VPS9D1 (VPS9 domain containing 1)
- BIN1 (bridging integrator 1)
- STXBP2 (syntaxin binding protein 2)
- GOLT1A (golgi transport 1A)
- ILDR1 (immunoglobulin like domain containing receptor 1)
- PRG4 (proteoglycan 4)
- SCART1 (scavenger receptor family member expressed on T cells 1)
- STX16 (syntaxin 16)
- RAB32 (RAB32, member RAS oncogene family)
- VPS11 (VPS11 core subunit of CORVET and HOPS complexes)
- NBR1 (NBR1 autophagy cargo receptor)
- COLEC12 (collectin subfamily member 12)
- CLTA (clathrin light chain A)
- GGA3 (golgi associated, gamma adaptin ear containing, ARF binding protein 3)
- LRP10 (LDL receptor related protein 10)
- VAMP1 (vesicle associated membrane protein 1)
- RIN2 (Ras and Rab interactor 2)
- UVRAG (UV radiation resistance associated)
- APOBR (apolipoprotein B receptor)
- STX12 (syntaxin 12)
- RAB29 (RAB29, member RAS oncogene family)
- MON1A (MON1 vesicular trafficking associated A)
- GABARAPL1 (GABA type A receptor associated protein like 1)
- VPS18 (VPS18 core subunit of CORVET and HOPS complexes)
- SCARA5 (scavenger receptor class A member 5)
- CLN3 (CLN3 lysosomal/endosomal transmembrane protein, battenin)
- LRP8 (LDL receptor related protein 8)
- GOSR2 (golgi SNAP receptor complex member 2)
- VPS54 (VPS54 subunit of GARP complex)
- OLR1 (oxidized low density lipoprotein receptor 1)
- VTI1A (vesicle transport through interaction with t-SNAREs 1A)
- GAPVD1 (GTPase activating protein and VPS9 domains 1)
- CLTCL1 (clathrin heavy chain like 1)
- COPA (coat protein complex I subunit alpha)
- CD6 (CD6 molecule)
- COPG2 (coat protein complex I subunit gamma 2)
- COPB2 (coat protein complex I subunit beta 2)
- SFT2D1 (SFT2 domain containing 1)
- RIN3 (Ras and Rab interactor 3)
- AP3B2 (adaptor related protein complex 3 subunit beta 2)
- LRP6 (LDL receptor related protein 6)
- STX17 (syntaxin 17)
- VAMP8 (vesicle associated membrane protein 8)
- STXBP1 (syntaxin binding protein 1)
- STX1A (syntaxin 1A)
- KIF16B (kinesin family member 16B)
- SEC22B (SEC22 homolog B, vesicle trafficking protein)
- AGER (advanced glycosylation end-product specific receptor)
- STX10 (syntaxin 10)
- TBC1D20 (TBC1 domain family member 20)
- RHBDF2 (rhomboid 5 homolog 2)
- RIN1 (Ras and Rab interactor 1)
- USO1 (USO1 vesicle transport factor)
- STX2 (syntaxin 2)
- ACKR4 (atypical chemokine receptor 4)
- LGALS3BP (galectin 3 binding protein)
- STX4 (syntaxin 4)
- ENDOU (endonuclease, poly(U) specific)
- MON1B (MON1 vesicular trafficking associated B)
- STX5 (syntaxin 5)
- STX3 (syntaxin 3)
- ENPP2 (ectonucleotide pyrophosphatase/phosphodiesterase 2)
- CNIH1 (cornichon family member 1)
- SCARA3 (scavenger receptor class A member 3)
- INTU (inturned planar cell polarity protein)
- GGA1 (golgi associated, gamma adaptin ear containing, ARF binding protein 1)
- STBD1 (starch binding domain 1)
- GGA2 (golgi associated, gamma adaptin ear containing, ARF binding protein 2)
- RABGEF1 (RAB guanine nucleotide exchange factor 1)
- STX6 (syntaxin 6)
- STX19 (syntaxin 19)
- SSC4D (scavenger receptor cysteine rich family member with 4 domains)
- PRICKLE1 (prickle planar cell polarity protein 1)
- STX1B (syntaxin 1B)
- RINL (Ras and Rab interactor like)
- YIPF1 (Yip1 domain family member 1)
- ASGR2 (asialoglycoprotein receptor 2)
- GOLT1B (golgi transport 1B)
- MEGF10 (multiple EGF like domains 10)
- COPZ1 (coat protein complex I subunit zeta 1)
- CD44 (CD44 molecule (IN blood group))
- CD163L1 (CD163 molecule like 1)
- LRP3 (LDL receptor related protein 3)
- CD320 (CD320 molecule)
- EGFEM1P (EGF like and EMI domain containing 1, pseudogene)
- SNX17 (sorting nexin 17)
- ILRUN (inflammation and lipid regulator with UBA-like and NBR1-like domains)
- STXBP3 (syntaxin binding protein 3)
- FUZ (fuzzy planar cell polarity protein)
- HIP1 (huntingtin interacting protein 1)
- VAMP4 (vesicle associated membrane protein 4)
- COPB1 (coat protein complex I subunit beta 1)
- HPS4 (HPS4 biogenesis of lysosomal organelles complex 3 subunit 2)
- CD163 (CD163 molecule)
- VTI1B (vesicle transport through interaction with t-SNAREs 1B)
- SFT2D2 (SFT2 domain containing 2)
- BET1 (Bet1 golgi vesicular membrane trafficking protein)
- SCARF2 (scavenger receptor class F member 2)
- SFT2D3 (SFT2 domain containing 3)
- CLTB (clathrin light chain B)
- SSC5D (scavenger receptor cysteine rich family member with 5 domains)
- TRAPPC1 (trafficking protein particle complex subunit 1)
- SCARB1 (scavenger receptor class B member 1)
- HPS1 (HPS1 biogenesis of lysosomal organelles complex 3 subunit 1)

Genes annotated directly: involved in, IBA; IEA (4):
CRACR2A, GDI2, RAB44, SYT1

Genes annotated directly: involved in, ISS (6):
SYTL2, KXD1, AHI1, MAPK8IP1, NSF, MYO5A

Genes annotated directly: involved in, ISS; IEA (6):
FMN2, KIF5A, MLC1, POPDC1, RAB10, TBC1D23

Genes annotated directly: involved in, IEA; ISS (4):
SPIRE1, SPIRE2, VAMP2, VAMP3

Genes annotated directly: involved in, IEA; IBA (5):
CCZ1, CCZ1B, SCFD2, VPS39, VPS45

Complexes and other annotated entities (12):
- AP-2 Adaptor complex, alpha1 variant: involved in, NAS PMID:15941406
- AP-2 Adaptor complex, alpha2 variant: involved in, NAS PMID:15941406
- AP-4 Adaptor complex: involved in, NAS PMID:10436028
- AP-5 Adaptor complex: involved in, NAS PMID:22022230
- BLOC-2 complex: involved in, IEA
- Chemerin-CCRL2 receptor-ligand scavenger complex: involved in, IEA
- Endothelial AP-1 Adaptor complex, sigma1a variant: involved in, NAS PMID:27057418
- Ubiquitous AP-1 Adaptor complex, sigma1a variant: involved in, NAS PMID:23247405
- Ubiquitous AP-1 Adaptor complex, sigma1b variant: involved in, NAS PMID:23247405
- Ubiquitous AP-1 Adaptor complex, sigma1c variant: involved in, NAS PMID:23247405
- Ubiquitous AP-3 Adaptor complex, sigma3a variant: involved in, NAS PMID:23247405
- Ubiquitous AP-3 Adaptor complex, sigma3b variant: involved in, NAS PMID:23247405
